Organism: Gallus gallus
Source: Gene Ontology annotations
Aspect: molecular function
Evidence codes: IBA biological aspect of ancestor; IEA electronic annotation; ISS sequence or structural similarity; NAS non-traceable author statement

Genes annotated directly (10):
- CEBPB (CCAAT/enhancer binding protein beta): enables, ISS; IBA; IEA
- IRF2 (interferon regulatory factor 2): enables, ISS; IBA
- ATF4 (activating transcription factor 4): contributes to, IEA | enables, IEA
- FOXI3 (forkhead box I3): enables, ISS; IBA
- TCF15 (transcription factor 15 (basic helix-loop-helix)): enables, ISS; IBA
- MYC (v-myc avian myelocytomatosis viral oncogene homolog): enables, ISS; IBA; IEA
- GATA3 (GATA binding protein 3): enables, IEA; ISS; IBA
- FOSL2 (FOS like 2, AP-1 transcription factor subunit): contributes to, IEA | enables, IBA
- ARNT (aryl hydrocarbon receptor nuclear translocator): contributes to, IEA | enables, IBA
- POU1F1 (POU class 1 homeobox 1): enables, IEA; IBA; ISS

Genes annotated directly: enables, IBA (358):
A0A1D5P264, A0A1L1RJ75, A0A8V0WZZ8, A0A8V0X0V1, A0A8V0X4E8, A0A8V0X551, A0A8V0X683, A0A8V0X735, A0A8V0X7E2, A0A8V0X7S8, A0A8V0X880, A0A8V0X9L6, A0A8V0XBV1, A0A8V0XFM8, A0A8V0XME4, A0A8V0XN14, A0A8V0XVE9, A0A8V0XWH3, A0A8V0XXN0, A0A8V0YA64, A0A8V0YIC8, A0A8V0YNT0, A0A8V0YT17, A0A8V0Z636, A0A8V0ZAS3,
A0A8V0ZEX7, A0A8V0ZIL0, A0A8V0ZJ27, A0A8V0ZWL3, A0A8V0ZWT4, A0A8V0ZYL9, A0A8V1A1Q0, A0A8V1AAM1, A0A8V1ADP3, A0A8V1ADS8, ARNTL, ARNTL2, ASCL1, ATF1, ATF6B, ATF7, ATMIN, ATOH1, ATOH7, BACH1, BACH2, BATF, BATF3, BBX, BHLHA15,
BHLHE22, C2H8ORF76, CARF, CDC5L, CEBPD, CREB3L1, CREB3L3, CREBRF, CREM, CSRNP1, CSRNP2, CTCF, DACH2, DEAF1, DMRT1, DMRT2, DMRTA2, DMRTB1, DMTF1, E2F2, E2F3, E2F5, E2F6, E2F7, E2F8,
EBF2, EGR1, EGR3, EGR4, ELF1, ELF3, ELF5, ELK3, ELK4, EOMES, ERG, ETS2, ETV3, ETV3L, ETV4, ETV5, FERD3L, FEV, FLI1, FOS, FOXA1, FOXA2, FOXB1, FOXD1, FOXD3,
FOXE3, FOXI1, FOXJ1, FOXJ2, FOXK2, FOXL1, FOXN1, FOXO1, FOXO4, FOXQ1, GATA1, GATAD2A, GLI2, GLI3, GLIS1, GLIS2, GLIS3, HAND2, HBP1, HDX, HES5B, HES6, HESC, HIC1, HIC2,
HINFP, HIVEP1, HIVEP2, HIVEP3, HLF, HNF1A, IRF11, IRF4, IRF6, IRF8, JUND, KLF10, KLF12, KLF5L, KLF8, KLF9, LOC101748192, LOC101748352, LOC101748630, LOC101749138, LOC107048990, LOC107049543, LOC107051255, LOC107051857, LOC107052489,
LOC112530140, LOC112531026, LOC112531056, LOC112531075, LOC112532818, LOC112532885, LOC121106919, LOC121107767, LOC121107768, LOC121107769, LOC121108224, LOC121108244, LOC121108664, LOC121108665, LOC121108666, LOC121112239, LOC424577, LOC427656, LOC769000, LRRFIP1, MAF, MAFA, MAFB, MAFF, MAFG,
MAFK, MEF2B, MESP1, MESP2, MGA, MKX, MNT, MSC, MSGN1, MXD1, MXD3, MXD4, MXI1, MYB, MYBL1, MYBL2, MYCL, MYCN, MYF5, MYF6, MYNN, MYOD1, MYOG, MYT1, NEUROD1,
NEUROD2, NEUROD4, NEUROD6, NEUROG2, NFAT5, NFATC1, NFATC3, NFE2L1, NFE2L2, NFIA, NFIC, NFIX, NFKB2, NFX1, NFXL1, NFYA, NFYB, NOBOX, NPAS3, NPAS4, OLIG3, ONECUT1, ONECUT2, OSR1, OSR2,
OVOL3, OZFL1, P30373, PAX1, PAX2, PAX5, PAX9, PLAG1, POGZ, POU6F2, PRDM2, PROX2, PTF1A, PURA, PURG, RARA, RBPJ, RBPJL, REL, RELA, RFX2, RFX4, RFX5, RFX6, RFX8,
RLF, RP1-27O5.3, RUNX1, RUNX2, SALL1, SALL3, SATB1, SCX, SIM1, SKI, SKIL, SKOR1, SMAD10, SMAD2, SMAD3, SMAD4, SMAD5, SMAD9, SNAI2, SOHO1, SOX30, SOX5, SOX6, SP3, SP4,
SP8, SPDEF, STAT5A, TBR1, TBX1, TBX15, TBX18, TBX19, TBX2, TBX22, TBX3, TBX6, TCF12, TCF24, TCF3, TCF7, TCF7L1, TCFL5, TEAD3, TEAD4, TEF, TFEB, TFEC, TP53, TSHZ1,
TSHZ3, WIZ, WT1, XBP1, ZBTB10, ZBTB11, ZBTB14, ZBTB17, ZBTB18, ZBTB21, ZBTB32, ZBTB33, ZBTB37, ZBTB38, ZBTB39, ZBTB40, ZBTB41, ZBTB42, ZBTB43, ZBTB45, ZBTB46, ZBTB47, ZBTB49, ZBTB7A, ZBTB7B,
ZBTB7C, ZBTB8A, ZBTB8AL, ZEB1, ZFAT, ZFX, ZHX2, ZHX3, ZIC1, ZIC2, ZIC3, ZIC4, ZIC5, ZKSCAN7, ZNF148, ZNF236, ZNF280D, ZNF292, ZNF341, ZNF367, ZNF407, ZNF438, ZNF451, ZNF516, ZNF518A,
ZNF518B, ZNF536, ZNF646, ZNF648, ZNF654, ZNF71, ZNFY1, ZNFY2

Genes annotated directly: enables, IEA; IBA (141):
A0A8V0X3Z2, A0A8V0XXN4, A0A8V0YA73, A0A8V0YMX5, A0A8V0Z7E0, A0A8V0ZUX2, A0A8V1A7R6, ARX, BARHL1, BARHL2, BARX1, BSX, CCDC160, CHOX-7, CLOCK, CRX, CUX1, CUX2, DLX2, DLX5, DLX6, DMBX1, EN1, EN2, EVX1,
EVX2, GATA2, GATA4, GATA6, GBX1, GBX2, GNOT2, GSC, GSC2, GSX1, HMX1, HMX2, HMX3, HOXA1, HOXA10, HOXA11, HOXA13, HOXA2, HOXA3, HOXA4, HOXA5, HOXA6, HOXA7, HOXB1, HOXB13,
HOXB2, HOXB3, HOXB4, HOXB6, HOXB7, HOXC10, HOXC11, HOXC13, HOXC8, HOXD10, HOXD11, HOXD13, HOXD3, HOXD4, HOXD8, IRX1, IRX2, IRX4, IRX6, ISL1, ISL2, ISX, LBX1, LBX2, LHX1,
LHX2, LHX3, LHX4, LHX5, LHX6, LHX8, LHX9, LMX1A, LMX1B, LOC101750514, LOC107056377, MEOX2, MIXL1, MSX1, MSX2, NANOG, NHLH1, NHLH2, NKX1-2, NKX2-2, NKX2-3, NKX2-4, NKX2-5, NKX2-6, NKX2-8,
NKX3-1, NKX3-2, NKX6-2, NKX6-3, NOTO, NPAS2, OTX1, OTX2, PASD1, PAX6, PAX7, PHOX2B, PITX1, PITX2, POU2F1, POU3F1, POU3F2, POU3F3, POU3F4, POU4F1, POU4F1L, POU4F2, POU4F3, Pou5f3, PRRX1,
PRRX2, RAX2, RX2, SHOX, SIX5, SRF, TAL1, TAL2, TLX1, TLX2, TLX3, TWIST1, VAX1, VENTX, ZFHX3, ZFHX4

Genes annotated directly: enables, IEA (73):
A0A8V0XY91, A0A8V0YLR7, A0A8V0ZM31, ADNP, ALX1, ALX4, ARID3C, BARX2, CDX1, CDX4, CDX4A, DBX2, DLX1, DLX3, DLX4, DRGX, EMX1, EMX2, ETV6, FOXN4, GRHL3, HESX1, HHEX, HLX, HNF4A,
HOXA9, HOXB5, HOXB8, HOXB9, HOXC12, HOXC9, HOXD1, HOXD12, HOXD9, HSF1, HSF4, LEUTX, LOC419888, MAX, MEIS1, MEOX1, MLXIPL, MNX1, NKX2-1, NR1H3, NR2E1, NR4A2, NR5A1, OTP, P79775,
PAX3, PBX1, PBX3, PITX3, PKNOX1, PPARA, PPARD, PRDM12, RAX, SHOX2, SIX1, SOX11, SOX12, SOX14, SOX7, TFAP2C, TFAP2D, TWIST3, UNCX, VSX1, VSX2, ZFP91, ZNF609

Genes annotated directly: enables, IBA; IEA (66):
- A0A8V0XX09
- A0A8V0YCN1
- A0A8V0YHD2
- ARNT2 (aryl hydrocarbon receptor nuclear translocator 2)
- ATF2 (activating transcription factor 2)
- BHLHE40 (basic helix-loop-helix family member e40)
- BHLHE41 (basic helix-loop-helix family member e41)
- CEBPA (CCAAT/enhancer binding protein alpha)
- CREB3L4 (cAMP responsive element binding protein 3 like 4)
- DACH1 (dachshund family transcription factor 1)
- E2F1 (E2F transcription factor 1)
- ELF2 (E74 like ETS transcription factor 2)
- ETS1 (v-ets avian erythroblastosis virus E26 oncogene homolog 1)
- ETV7 (ETS variant transcription factor 7)
- FOXE1 (forkhead box E1 (thyroid transcription factor 2))
- FOXK1 (forkhead box K1)
- FOXO6 (forkhead box O6)
- GATA5 (GATA binding protein 5)
- GCM1 (glial cells missing homolog 1)
- GCM2 (glial cells missing homolog 2)
- GLI1 (GLI family zinc finger 1)
- HAND1 (heart and neural crest derivatives expressed 1)
- HES1 (hes family bHLH transcription factor 1)
- HEY1 (hes related family bHLH transcription factor with YRPW motif 1)
- HEYL (hes related family bHLH transcription factor with YRPW motif like)
- HIF1A (hypoxia inducible factor 1 alpha subunit)
- HNF1B (HNF1 homeobox B)
- IRF5 (interferon regulatory factor 5)
- IRF7 (interferon regulatory factor 7)
- JUN (Jun proto-oncogene, AP-1 transcription factor subunit)
- KLF11 (Kruppel like factor 11)
- KLF5 (Kruppel like factor 5)
- KLF7 (Kruppel like factor 7)
- LOC101748577 (uncharacterized LOC101748577)
- LOC107050199 (transcription factor COE1-like)
- MAZ (MYC associated zinc finger protein)
- MEF2A (myocyte enhancer factor 2A)
- MEF2C (myocyte enhancer factor 2C)
- MEF2D (myocyte enhancer factor 2D)
- MITF (melanocyte inducing transcription factor)
- NFATC2 (nuclear factor of activated T-cells 2)
- NFKB1 (nuclear factor kappa B subunit 1)
- NR4A1 (nuclear receptor subfamily 4 group A member 1)
- NR4A3 (nuclear receptor subfamily 4 group A member 3)
- OLIG2 (oligodendrocyte lineage transcription factor 2)
- PROX1 (prospero homeobox 1)
- RUNX3 (runt related transcription factor 3)
- SOX10 (SRY-box 10)
- SOX8 (SRY-box 8)
- SOX9 (SRY-box 9)
- SREBF1 (sterol regulatory element binding transcription factor 1)
- SREBF2 (sterol regulatory element binding transcription factor 2)
- STAT1 (signal transducer and activator of transcription 1)
- STAT2 (signal transducer and activator of transcription 2)
- STAT4 (signal transducer and activator of transcription 4)
- STAT6 (signal transducer and activator of transcription 6)
- TBX20 (T-box 20)
- TBX21 (T-box transcription factor 21)
- TBXT (T-box transcription factor T)
- TCF7L2 (transcription factor 7-like 2 (T-cell specific, HMG-box))
- TFAP4 (transcription factor AP-4)
- TP73 (tumor protein p73)
- VEZF1 (vascular endothelial zinc finger 1)
- YY2 (YY2 transcription factor)
- ZEB2 (zinc finger E-box binding homeobox 2)
- ZNF644 (zinc finger protein 644)

Genes annotated directly: enables, IBA; IEA; ISS (5):
- IRF1 (interferon regulatory factor 1)
- NFIB (nuclear factor I B)
- SIX3 (SIX homeobox 3)
- STAT3 (signal transducer and activator of transcription 3)
- TBX5 (T-box 5)

Complexes and other annotated entities (1):
- RXRalpha-TRalpha nuclear hormone receptor complex: enables, NAS PMID:1310350

Further genes annotated to more specific terms (133):
A0A8V0X3P4, A0A8V0XHL7, A0A8V0YFC0, A0A8V0YNK0, A0A8V0YYM3, A0A8V0YYW8, A0A8V0ZF74, ABHD2, AEBP1, AHR1A, AHR1B, AHR2, AHRR, AR, ASCL2, ASCL4, BCL11A, BCL11B, BCL6, CDX2, E4F1, EHF, ESR1, ESR2, ESRRB,
ESRRG, FEZF1, FEZF2, FOXP1, FOXP2, FOXP4, GABPA, GFI1, GFI1B, GMEB1, GMEB2, GPER1, GRHL1, GRHL2, GTF2I, GTF2IRD1, HNF4beta, HNF4G, HSF2, HSF3, IKZF3, IKZF5, INSM2, KCNIP3, KMT2D,
LOC107053919, LOC112531072, LOC121107540, LOC419080, LOC426821, LOC777082, MECOM, MEIS2, MLXIP, NFIL3, NKRF, NR1D1, NR1D2, NR1H4, NR1I3, NR2F1, NR2F2, NR2F6, NR3C1, NR5A2, NR6A1, PAQR7, PAQR8, PBX4, PDE3A,
PGR, PLAGL2, PLSCR1, PPARG, PPP1R36, PRDM1, PRDM13, PRDM16, PRDM5, RARB, REST, RFXANK, RFXAP, RORA, RORB, RORBL, RORC, RREB1, RXRA, RXRG, SAMD7, SOX1, SOX17, SOX2, SOX21,
SOX3, TCF21, TFCP2, TFCP2L1, TGIF1, TGIF2, THRA, THRB, USF1, USF3, VDR, ZBED1, ZBED4, ZBTB20, ZBTB24, ZBTB26, ZBTB34, ZBTB5, ZC3H4, ZC3H6, ZGPAT, ZNF131, ZNF395, ZNF423, ZNF467,
ZNF639, ZNF652, ZNF711, ZNF750, ZNF76, ZNF7L, ZNF800, ZNFB3

GO term: DNA-binding transcription factor activity, RNA polymerase II-specific
A DNA-binding transcription factor activity that modulates the transcription of specific gene sets transcribed by RNA polymerase II.
Identifier: GO:0000981
Synonyms: RNA polymerase II transcription factor activity, sequence-specific DNA binding; RNA polymerase II transcription factor activity, sequence-specific transcription regulatory region DNA binding; sequence-specific DNA binding RNA polymerase II transcription factor activity
Parent terms: is a DNA-binding transcription factor activity
Child terms with annotated genes: DNA-binding transcription repressor activity, RNA polymerase II-specific (165); DNA-binding transcription activator activity, RNA polymerase II-specific (278); nuclear receptor activity (57)
